Phenotype: Maternal teratogenic exposure
Species: Homo sapiens
Database: Human Phenotype Ontology gene annotations
Description: A medical history of exposure of the mother of a child or fetus to a teratogenic substance during pregnancy.
Identifier: HP:0011438
Parent terms: is a Pregnancy exposure

Genes with this phenotype in their diseases (5):
- TAF11 (TATA-box binding protein associated factor 11): Isolated cleft lip (ORPHA:199302, occasional)
- TP63 (tumor protein p63): Isolated cleft lip (ORPHA:199302, occasional)
- MSX1 (msh homeobox 1): Isolated cleft lip (ORPHA:199302, occasional)
- NECTIN1 (nectin cell adhesion molecule 1): Isolated cleft lip (ORPHA:199302, occasional)
- IRF6 (interferon regulatory factor 6): Isolated cleft lip (ORPHA:199302, occasional)
